Organism: Rattus norvegicus
Source: miRDB v6.0
Method: targets predicted by MirTarget, scored from 50 to 100; a score above 80 is most likely real

Predicted targets, score 80 to 90 (146):
- Kcna4 (potassium voltage-gated channel subfamily A member 4)
- Dctn3 (dynactin subunit 3)
- Plppr5 (phospholipid phosphatase related 5)
- Rap1gds1 (Rap1 GTPase-GDP dissociation stimulator 1)
- Cldn8 (claudin 8)
- Bcor (BCL6 co-repressor)
- Ppp4r4 (protein phosphatase 4, regulatory subunit 4)
- Galnt18 (polypeptide N-acetylgalactosaminyltransferase 18)
- Cntn4 (contactin 4)
- Atp1b1 (ATPase Na+/K+ transporting subunit beta 1)
- Slc2a13 (solute carrier family 2 member 13)
- Trhde (thyrotropin-releasing hormone degrading enzyme)
- Lrp12 (LDL receptor related protein 12)
- Tc2n (tandem C2 domains, nuclear)
- Sowahc (sosondowah ankyrin repeat domain family member C)
- Champ1 (chromosome alignment maintaining phosphoprotein 1)
- Rnf111 (ring finger protein 111)
- Apln (apelin)
- Tfdp1 (transcription factor Dp-1)
- Tlr8 (toll-like receptor 8)
- Ccnc (cyclin C)
- Paip1 (poly(A) binding protein interacting protein 1)
- Btaf1 (B-TFIID TATA-box binding protein associated factor 1)
- Actc1 (actin, alpha, cardiac muscle 1)
- Med28 (mediator complex subunit 28)
- Olfm3 (olfactomedin 3)
- Arl5a (ARF like GTPase 5A)
- Rab11a (RAB11a, member RAS oncogene family)
- C1h6orf120 (similar to human chromosome 6 open reading frame 120)
- Usp13 (ubiquitin specific peptidase 13)
- Eif2ak3 (eukaryotic translation initiation factor 2 alpha kinase 3)
- Hnrnph3 (heterogeneous nuclear ribonucleoprotein H3)
- Nr4a3 (nuclear receptor subfamily 4, group A, member 3)
- Nfat5 (nuclear factor of activated T-cells 5)
- Xtbd1 (XRN2 binding domain containing 1)
- Etaa1 (ETAA1 activator of ATR kinase)
- Wdr43 (WD repeat domain 43)
- Epn2 (epsin 2)
- Usp24 (ubiquitin specific peptidase 24)
- Pds5b (PDS5 cohesin associated factor B)
- Fam91a1 (family with sequence similarity 91, member A1)
- Macf1 (microtubule-actin crosslinking factor 1)
- Ube2d1 (ubiquitin-conjugating enzyme E2D 1)
- Spata6 (spermatogenesis associated 6)
- Map4k3 (mitogen-activated protein kinase kinase kinase kinase 3)
- Eif3a (eukaryotic translation initiation factor 3, subunit A)
- Zfp513 (zinc finger protein 513)
- G2e3 (G2/M-phase specific E3 ubiquitin protein ligase)
- Vasn (vasorin)
- Rilpl2 (Rab interacting lysosomal protein-like 2)
- Dmd (dystrophin)
- Ahctf1 (AT hook containing transcription factor 1)
- Sema3c (semaphorin 3C)
- Tp63 (tumor protein p63)
- Zc3h6 (zinc finger CCCH type containing 6)
- Pdcl3 (phosducin-like 3)
- Stx16 (syntaxin 16)
- Ide (insulin degrading enzyme)
- Usp9x (ubiquitin specific peptidase 9, X-linked)
- Tmem33 (transmembrane protein 33)
- Ate1 (arginyltransferase 1)
- Shq1 (SHQ1, H/ACA ribonucleoprotein assembly factor)
- Pank3 (pantothenate kinase 3)
- Luc7l2 (LUC7 pre-mRNA splicing factor like 2)
- Lmx1a (LIM homeobox transcription factor 1 alpha)
- Ammecr1l (AMMECR1 like)
- Scarb2 (scavenger receptor class B, member 2)
- Crem (cAMP responsive element modulator)
- Zfp84 (zinc finger protein 84)
- H1f0 (H1.0 linker histone)
- Stx7 (syntaxin 7)
- Smad4 (SMAD family member 4)
- Miso1 (mitochondrial inner membrane subdomain organizer 1)
- Btbd7 (BTB domain containing 7)
- Smarcad1 (SNF2 related chromatin remodeling ATPase with DExD box 1)
- Ncam2 (neural cell adhesion molecule 2)
- Sgce (sarcoglycan, epsilon)
- Zfp503 (zinc finger protein 503)
- Notum (NOTUM, palmitoleoyl-protein carboxylesterase)
- Vmp1 (vacuole membrane protein 1)
- Lgals8 (galectin 8)
- Nedd1 (NEDD1 gamma-tubulin ring complex targeting factor)
- Cabp7 (calcium binding protein 7)
- Cd48 (Cd48 molecule)
- Ankrd13d (ankyrin repeat domain 13D)
- Ipmk (inositol polyphosphate multikinase)
- Slc35b4 (solute carrier family 35 member B4)
- Hs2st1 (heparan sulfate 2-O-sulfotransferase 1)
- Septin2 (septin 2)
- Nexmif (neurite extension and migration factor)
- Rnh1 (ribonuclease/angiogenin inhibitor 1)
- Psip1 (PC4 and SRSF1 interacting protein 1)
- Mtus1 (microtubule associated scaffold protein 1)
- Tmem248 (transmembrane protein 248)
- Pptc7 (protein phosphatase targeting COQ7)
- Fundc2 (FUN14 domain containing 2)
- Ttpa (alpha tocopherol transfer protein)
- Ddx42 (DEAD-box helicase 42)
- Mitd1 (microtubule interacting and trafficking domain containing 1)
- B3galnt2 (beta-1,3-N-acetylgalactosaminyltransferase 2)
- Esm1 (endothelial cell-specific molecule 1)
- Nbr1 (NBR1, autophagy cargo receptor)
- Eif5a2 (eukaryotic translation initiation factor 5A2)
- Prkca (protein kinase C, alpha)
- Rev3l (REV3 like, DNA directed polymerase zeta catalytic subunit)
- Ankib1 (ankyrin repeat and IBR domain containing 1)
- H3f3b (H3.3 histone B)
- Rtn4rl1 (reticulon 4 receptor-like 1)
- Nup205 (nucleoporin 205)
- Rap1a (RAP1A, member of RAS oncogene family)
- Smim26 (small integral membrane protein 26)
- Tbx22 (T-box transcription factor 22)
- Gja3 (gap junction protein, alpha 3)
- Jade1 (jade family PHD finger 1)
- Asb3 (ankyrin repeat and SOCS box-containing 3)
- Mon2 (MON2 regulator of endosome-to-Golgi trafficking)
- Pwwp3b (PWWP domain containing 3B)
- Anapc10 (anaphase promoting complex subunit 10)
- Ccni (cyclin I)
- Tcf21 (transcription factor 21)
- Dll4 (delta like canonical Notch ligand 4)
- Orc4 (origin recognition complex, subunit 4)
- Kat6a (lysine acetyltransferase 6A)
- Mlh3 (mutL homolog 3)
- Dclk1 (doublecortin-like kinase 1)
- Pcdh20 (protocadherin 20)
- Secisbp2l (SECIS binding protein 2-like)
- Hectd2 (HECT domain E3 ubiquitin protein ligase 2)
- Hook3 (hook microtubule-tethering protein 3)
- Dpyd (dihydropyrimidine dehydrogenase)
- Ints2 (integrator complex subunit 2)
- Nr2c2 (nuclear receptor subfamily 2, group C, member 2)
- Slc30a7 (solute carrier family 30 member 7)
- Capn7 (calpain 7)
- Nrarp (Notch-regulated ankyrin repeat protein)
- Cav1 (caveolin 1)
- Parpbp (PARP1 binding protein)
- Pcolce2 (procollagen C-endopeptidase enhancer 2)
- Wdr26 (WD repeat domain 26)
- Rhobtb3 (Rho-related BTB domain containing 3)
- Bcl10 (BCL10, immune signaling adaptor)
- Golt1b (golgi transport 1B)
- Golm2 (golgi membrane protein 2)
- Cdc42se2 (CDC42 small effector 2)
- Ratnp-3b (defensin rat NP-3 precursor)
- Ube2v2 (ubiquitin conjugating enzyme E2 V2)

Predicted targets, score 90 to 100 (72):
Vps54 Ahr Odam Eif3j Cdc14a Hdac8 Atf1 Osbpl6 Galnt13 Arg1 Gucy1b1 Pum2 Fbxl3 Igfbp3 Cdh9 Atp2c1 Rbm24 Retreg1 Tdo2 Etfdh Svil Uxs1 Hmgb1 Blcap Ppm1b
Fbxo30 Tmem237 Peli1 Fyb1 Mphosph9 Skp2 Mylip Cyfip1 Uba3 Hdlbp Galnt3 Ythdf3 Brd1 Rb1cc1 Prp15 Dscam Zdhhc15 Nog Trrap Adamts1 Carmil1 Syde2 Ptrh2 Arf6 Crebrf
Tpp2 Noc3l Elavl4 C5h8orf34 Gabpa Zfp652 Ccng2 Rp2 Armc8 Adgrb3 Usp25 Tbl1xr1 Kif13a Zfpm2 Kcnk1 Pum1 Plat Kcns3 Elavl2 Fras1 Utp15 Vav3

Transcript models since retired from RefSeq, score 80 or more (3):
- NM_001107038
- NM_001108631
- NM_001106635

microRNA: rno-miR-340-5p
